Transcription factor: MTERF4 (mitochondrial transcription termination factor 4)
Species: Homo sapiens
Database: ChEA3 tissue library, all tissues
Content: genes co-expressed with the factor in samples of this tissue

Co-expressed genes (300):
RNF139, GGT2P, AFTPH, ZNF792, RP11-393I2.2, ZNF135, RP4-800G7.3, TRIM27, RP13-1056D16.2, BRPF1, TMPRSS11GP, RPL23AP73, DCAF13P1, RPS4Y2, KDM5D, NT5C2, CDC42SE2, DCAF13P3, GIGYF1, ZNF782, ARMH4, GTF3C2, RAB39B, TMPRSS11CP, TERB2,
TESPA1, RP1-27O5.3, MTR, RENBP, NKTR, ZNF345, RBM6, TP53I13, PPOX, NDST4, CCR6, BCRP2, AC093850.1, RP11-506H20.2, DMAC2L, GRK5, MYEF2, TRIM52, NCOR1, AC092835.2, FANCG, HVCN1, MMP21, CHIC2, RHOT1P1,
LDLRAP1, PRRT4, RPS7P3, ZBTB17, HMGN1P24, GGTLC3, PRDM2, RNPC3, AQP7P1, RAB40AL, RP5-854E16.2, PIK3IP1, PIAS1, TRIM38, MYL6P1, ATP5MC1P5, NDUFS1, CNTROB, CRYBA1, ELOCP19, ALKAL1, PNPLA8, REV1, JAK1, KDM5B,
CTD-2349B8.1, OR2A1, TPM3P9, TSSC4, BTG1, ELAC1, TMEM131L, RP11-460G11.2, ADAMTS7P4, IKZF3, ZBTB16, GCSAM, ZNF680, PNISR, RP11-2J18.1, RERGL, ZNF18, FXYD2, RASAL3, RASA4DP, LINC00265-2P, RBM48, GOLGA8H, GLULP4, UBE3A,
PRB3, TCF7, SAFB2, RCAN3, RHOH, PRDM12, CCDC12, SMARCA2, RP11-761B3.1, ITK, SYNE4, CREB5, GPHRB, P2RX5-TAX1BP3, ADCK1, INS, FTLP6, FCMR, NLRC3, AGGF1P8, GALR1, NUP160, CDC40, RP11-385J1.3, WDR59,
RPSAP36, AC118758.1, CLCC1, AGO1, CCDC32, GRAP2, LPIN2, ERLEC1, RP3-477M7.5, RPL23AP8, SLC36A4, AC006116.27, FAM110B, ATP6V0B, PCTP, TRADD, ZNF33A, TMC8, NOL4L, PHKG1, RP11-468E2.4, IRF9, TMED6, CLHC1, ARMCX4,
LINC02898, EVL, IL2, PNPLA5, BEND2, RP11-995C19.2, DNHD1, PIK3CD, PAG1, CARMIL2, RAD51B, CD5, AC013264.1, BRD10, JAK3, SCGN, ACVR2B, CRYL1, ARHGEF1, VRK2, TMEM236, ADGRF1, NPSR1, IL12RB1, RSRP1,
VN1R1, GPR155, LMAN2L, CXCR4, RINL, AF131216.1, CD69, CD226, IGSF11, PPP1R10, DNAJC24, PDE3B, ZC3H13, MRPL50, FCRL3, PRKCQ, CCDC197, RPSAP70, RASA4, SMG1P2, RASGRP2, PIWIL3, RP11-455G16.1, RP11-798G7.4, ASZ1,
ANKRD44, DGKA, ADCK5, PARVB, GPR65, TMEM91, MRPL10, DCP1B, ERN1, RP11-261C10.7, ZBTB37, CCR2, ZNF300P1, RP11-529H22.1, OPRD1, RALGAPA2, OGA, RP5-1063M23.3, P2RY10, MAP4K1, ARL17A, CD37, CD3E, ZNF778, GJD4,
PRKN, OLA1P3, RP3-415N12.1, SLAIN1, AF196972.4, CTD-2192J16.17, ZNF891, SIDT1, PBX4, UBE3D, MAP3K7CL, BLK, GPRIN3, LY9, SMIM35, PCDHGA8, CTC-535M15.1, WNT4, CRBN, ASXL3, CATSPER4, CXCR5, RP11-44F14.1, TRIM61, CCDC88A,
SSTR3, FNBP1, UNC80, CD6, WHAMMP2, GIMAP1, PTPRN, GPR75-ASB3, GVINP1, AP4S1, METTL21EP, ZNF585A, SSR4, FSHR, CYTH1, NEIL1, C1DP5, TBXA2R, NUGGC, CRLF3, ANKDD1B, NLRC5, FCF1P7, DMBT1L1, RP11-578F21.9,
ABCC13, STAG3L3, ZNF542P, ZBED8, ATG14, ABCA5, COG5, RP11-632K20.2, ZRANB3, TNRC6B, DUSP28, PRAMEF1, GLYATL1P1, ARHGAP45, CCDC38, BLTP1, MLLT10P1, AZU1, NANOGP5, CDK5RAP3, AF111168.1, FAM228B, MYD88, TRABD2A, AKNA
